Gene set: intracellular organelle lumen
Species: Homo sapiens
Database: Harmonizome dataset COMPARTMENTS Curated Protein Localization Evidence Scores
Description: An organelle lumen that is part of an intracellular organelle. (Gene Ontology, GO_0070013)
Set type: cellular component
Association: protein-cellular component associations by integrating evidence from manual literature curation
Measurement: association by literature curation

Genes (1639):
NSRP1, FBL, ABAT, PHACTR3, OIP5, PDK3, PDK2, PDK4, DAG1, ETHE1, NPM2, NACC1, SELENOF, KRR1, PIMREG, DUX4L6, PHAX, RAB33B, SAP30, MCL1, ACSS1, AGXT, ILF3, ILF2, TGS1,
ANKS1B, HAGH, PAXIP1, MPHOSPH8, MPHOSPH6, MGA, NUP107, XRCC5, XRCC6, MACROH2A2, MCCC1, BACC1, ELP4, ELP3, KLHDC3, ASXL2, HIRA, MMS19, SUPV3L1, EAF1, EAF2, FOXF2, RDM1, MEAF6, ZNF655,
PC, WDR12, H6PD, SSRP1, MPHOSPH10, NXF2B, EXOSC10, EEF1A1, CALR, ZFHX3, TRIM8, NFYC, NFYB, NFYA, SKIL, AEN, PDHA2, PDHA1, ERCC6, MRPS17, FMR1, RGS2, MRPS9, H1-3, H1-1,
H1-5, GTF2H3, GTF2H2, GTF2H1, GTF2H4, ALDH1B1, BLOC1S1, NCOA6, TRAIP, FANCG, FANCE, FANCC, FANCB, FANCA, FANCM, FANCL, HSPD1, TYMS, AFF4, AFF2, PHF20, RPAIN, PNO1, RPAP2, INSM1,
POGZ, TP63, MARS2, CRNKL1, SUPT5H, TSPYL2, RRP1, RRP8, PPID, PPIB, TDP2, RBM27, RBM25, MLXIPL, SRSF10, TEFM, HNRNPR, C1QBP, MKNK2, MAPT, SUPT4H1, EED, PDHX, PDHB, SGF29,
DROSHA, CDCA8, RELA, KLK6, NOAZFP, TEX10, PATL1, GPS2, WBP4, MORF4, TGFB1I1, MRPL11, MRPL12, MRPL13, MRPL18, NBN, DIS3, ADARB1, ALKBH7, SNW1, PINX1, AEBP2, SOD2, SOD1, INO80,
NUP153, FOXRED2, CTC1, ANP32E, CTCF, SFR1, OGT, FOXE3, SKI, PHF8, PHF6, PHF2, RPS25, ATRX, CHMP1A, SNAPC4, APBB1, WDR5, WDR4, CHRAC1, RNASET2, HSD17B8, PRMT2, PSKH1, CBX8,
CBX7, CBX4, CBX3, ACADSB, ERCC8, ERCC1, ERCC2, ERCC3, ERCC4, MRPS16, MRPS15, MRPS14, PRIMPOL, CASP8AP2, OS9, ABL1, HNRNPK, HNRNPF, TADA1, TADA3, HIPK2, GAR1, AHCTF1, DCAF7, POLR3F,
POLR3G, POLR3D, POLR3E, POLR3B, POLR3C, POLR3A, POLR3H, URI1, EEF1G, RPL3, FEN1, SCX, PRKDC, TWNK, REST, PHF21A, VPS25, CCAR2, MRPS18A, MRPS18B, MRPS18C, MTREX, DNAJC10, ZMIZ2, DHX15,
DGCR8, HSPA1B, HSPA1A, ELP1, DKC1, GCOM1, MEN1, TADA2A, CNOT12, DHFR2, UHRF1, DSCC1, RB1, NUDT16, GATAD2A, ARL4A, DNA2, SPOP, S100A16, SYNE1, SYNE2, OTC, DAPK3, DAPK2, MYBBP1A,
CERKL, HDAC1, HDAC3, HDAC2, HDAC5, HDAC6, HDAC9, HDAC8, TFB2M, HDAC11, HDAC10, RSL1D1, POLE3, ZNF703, ZC3H14, DHX9, NUP98, NUP93, PHLDA1, SMAD3, PLRG1, TCEA2, LEO1, RBMXL1, PNN,
CHFR, MECOM, CLIC4, CDC5L, SBDS, NSUN2, NSUN4, PAGR1, BRD8, BRD4, BRD1, SRRM1, SRRM2, PLSCR1, OGDH, MAU2, CSNK1A1, GFI1B, MAGEA2B, NPAT, LMNA, BDH1, COIL, RUNX1T1, SPTBN4,
MRPL39, RPA4, RPA1, RPA3, RPA2, RREB1, PRF1, MACROH2A1, NMD3, MSL2, POLDIP3, SAP130, ALAS1, MORC3, DFFA, DFFB, MRPL43, MRPL42, MRPL49, MRPL48, NEK6, PYHIN1, SARNP, MRPS28, MRPS26,
MRPS24, MRPS22, MRPS21, JMJD6, TBPL1, ME3, ME2, ATP5F1B, CLPX, CLPP, KRT18, NDUFA13, CLK2, CLK3, ZNF473, TRRAP, TAF7, TAF6, TAF5, TAF4, TAF3, TAF2, TAF1, TAF9, ARFGEF1,
FIGLA, LIN28A, KIF4A, WDR74, PRPF3, PRPF6, PCF11, PDGFRB, SMNDC1, AGRP, ACSM1, TRIM27, TRIM22, PSPC1, WDFY3, SLC27A2, EXOSC9, BCKDK, EXOSC2, EXOSC3, EXOSC1, EXOSC4, EXOSC5, NOC2L, IFI16,
USP22, ERP29, MTG2, MTG1, MAEA, FBLL1, SP100, PARG, PARN, DDX5, DDX1, ZNF217, IPO5, STOX1, NIFK, TST, DDX39B, ACTB, NOP58, CBFA2T3, SHMT2, SUPT7L, PIN1, PIN4, ZBTB1,
MED30, CASC3, FGF13, TFAM, GEMIN7, RAD1, ZC3H8, ERAL1, GCM1, MMUT, MED23, ALDH2, RPRD1A, RPRD1B, ZNF66, NONO, PARP1, ANKRD2, RCC1, RCC2, ABCD3, TIMM50, MSL3, THEM5, AKAP8L,
CCNH, PIAS2, GEMIN6, GEMIN4, GEMIN5, MCRS1, SLX1A, EIF3E, NOL11, GRSF1, CBR4, NXF1, NXF2, NXF3, USPL1, HYOU1, CSTF2, SYMPK, CDC14C, CDC14B, UCHL5, SETD1A, SETD1B, HNRNPH1, HNRNPH2,
WARS2, WRN, RPRD2, KLHL20, POLE, CREB3, NUDT21, SPIN1, LAS1L, RBM15B, YEATS4, STN1, NELFB, NELFA, NELFE, XPO1, XPOT, GIT2, SPARC, NFRKB, MSL1, NOLC1, DPY30, TAF5L, DBT,
MED1, MED4, MED8, TCF3, PRDX5, PITX2, TOPORS, ACADS, KAT2B, KAT2A, ACADL, ACADM, NFE2, RCN2, RCN1, CIRSR, PRPF19, POLR1C, POLE2, ELL3, ELL2, HSPE1, DHRS2, TPR, HRC,
ECHS1, TOR2A, SET, TP53, POLE4, PITRM1, TOP2B, TOP2A, SDAD1, NUMA1, DGKQ, DDX54, CENPF, CENPW, DHX30, DHX33, EZH1, EZH2, ATAD3A, PHB1, KANSL3, KANSL2, KANSL1, RBM39, TP53INP1,
TP53INP2, ANG, C6orf89, CLN6, MRM2, RAD51, CORO2A, STK35, STK38, PHF5A, UTP4, SNF8, BRPF3, BRPF1, SP3, ATG4D, VCX, DNAJA3, MRPL27, MRPL20, MRPL28, MYO1C, WRAP53, CHD4, CHD7,
CHD6, CHD8, GRPEL1, CDC73, HSP90B1, BRF1, CDK12, CDK13, DDX20, AFF1, DAXX, GET3, UBE2I, C1D, RNF4, RNF2, PRPF40A, ACTR8, ACTR5, PELP1, SINHCAF, URB1, RUVBL1, RUVBL2, ZNF346,
RPS3A, YY1, PLK3, PCGF2, IVD, TAF1B, CBY1, CPSF7, CPSF6, CPSF4, CPSF3, CPSF2, CPSF1, MDM2, SRP68, ERP44, OXCT1, MTA2, POLR3GL, FBXW7, ETFA, ETFB, TOR1A, TOR1B, PYM1,
KAT8, KAT5, KAT7, PRODH, ASCC1, KIF20B, MKI67, ATF7, MDFIC, SENP3, BHLHE40, PPP1R8, NAA15, NDUFA9, BIRC5, EIF6, FMN2, GFI1, HINFP, PSIP1, SCAF8, RBM4, RBMX, ALYREF, MTERF4,
SIRT1, SIRT7, SIRT6, SIRT5, SIRT4, KDM6A, NAGS, SWI5, CIITA, ATN1, ACIN1, DLAT, NEU4, NEU1, MED11, MED12, MED13, MED14, MED16, MED17, MED18, HMGA1, APTX, APEX1, KMT2B,
KMT2A, KMT2E, ZNF713, LRPPRC, PML, NCBP2, NOL9, NOL8, NOL3, DLD, NUDT1, ABCF1, LRCH4, OGG1, NCOR2, NCOR1, LMO4, PSMC5, WT1, EDEM2, PHB2, SPIDR, MATR3, THRAP3, COLGALT1,
RCHY1, SQSTM1, EPC1, EP400, WTAP, MED7, RNF169, P4HA2, P4HA1, FDXR, MRPL51, ATXN7, ATXN1, RNPS1, MDH2, TERT, PNMA1, SRP19, DMAP1, FTO, ATXN7L3, SUZ12, SON, SUV39H1, GLUD1,
ISG20, PDIA5, PDIA4, CXXC1, MAGEA2, THAP7, TRIM16, DDX42, ATXN2L, HMGCL, PPARGC1A, PPARGC1B, RBPJ, GCDH, DMGDH, NEK11, CD1E, IKBKE, DYRK1A, MTDH, EPAS1, H1-0, FIGNL1, PRPF31, CTR9,
MRPL41, ELL, NPM1, WDR82, E4F1, USP28, SMN2, POLA1, SMN1, MED29, MED21, MED20, MED22, MED24, MED27, PARP2, ALDH4A1, RBM11, RBM14, RBM19, RBBP6, MMS22L, STAU2, SMARCAD1, MRPL58,
TRAP1, RCOR1, STRA13, ELF4, SERPINH1, HLCS, FRG1, FLT3, BOP1, SRSF6, SRSF1, SRSF2, SRY, LORICRIN, NTRK1, SAP18, NHP2, AKAP17A, AKAP8, GZF1, NUCLEOLIN, GUK1, ATR, SYCP2, NSMCE2,
RRP36, ZRANB3, DNMT3A, SNRPC, DDX47, PTEN, HINT1, E2F6, U2AF2, TBP, SLX4, RTCA, ACOT8, RBBP7, RBBP5, RBBP4, MIER1, TENT4B, H2AB1, MLLT1, MLLT3, OASL, PEX2, PEX5, PEX7,
POMC, RPS13, RPS10, RPS15, RPS14, RPS19, CENPS, EIF4A3, TFPT, FAAP20, LRWD1, MBD1, REXO2, ZBTB16, TRIM69, KIN, NDUFA10, CLEC3B, INO80E, INO80B, INO80C, TAF6L, MAX, ERI1, UTP20,
FPGS, TBL1X, SUB1, ANXA11, MRPL3, MRPL9, DEDD2, CIAPIN1, PA2G4, UQCC2, POLR2E, POLR2D, POLR2G, POLR2F, POLR2A, POLR2C, POLR2B, POLR2L, POLR2I, POLR2H, POLR2K, POLR2J, SIN3A, SUMO1, SUMO2,
TOR3A, ING4, ING5, ING2, ING3, ACP2, DEPDC1, ENY2, ICE2, ICE1, CDK2, CDK4, CDK7, CDK8, CDK9, SUPT3H, RPL11, TOP3A, MORF4L2, TBL1XR1, NUP205, ECI2, ECI1, RTF1, JAZF1,
POGLUT1, FANCF, ADAR, SF3A3, CCNT1, OAT, CHTOP, COP1, RFWD3, MNAT1, SART3, FAAP24, RNF20, TAF8, DDX11L8, MYO6, NELFCD, ATP5PB, TOPBP1, XRN2, POLD3, ORC4, ORC5, ORC2, ORC3,
ORC1, ALKBH5, MRPL36, MRPL37, MRPL34, MRPL35, MRPL32, THOC1, RECQL5, BCKDHB, BCKDHA, RBM4B, CHEK2, CHEK1, GCFC2, CS, VCX3B, PPP1CB, PPP1CC, PPP1CA, CREBRF, SETX, PBRM1, DDX11, DDX18,
TRIP12, ERLEC1, SFPQ, LSG1, FASLG, FYTTD1, METTL3, HCFC1, RPF1, POP1, POP5, NCAPD3, ZNF350, SMC3, SMC2, SMC5, SMC6, COASY, STRN3, DDX3X, MYC, MYB, ALOX5, HADH, KGD4,
MRPS33, LSM10, CCND1, CCND2, TAF13, TAF12, TAF11, TAF10, TEP1, MAPK7, PAF1, KAT6B, KAT6A, L3MBTL1, HJURP, ACTL6A, HSPA8, CEP85, TOP1, FOXC1, SRPK1, PES1, SKIC8, TONSL, MED26,
BLM, ZPR1, RPS7, RPS6, RPS2, RPS9, ZMYM2, ASH2L, MIPEP, CREBBP, TAF9B, SF3B1, RLIM, CWC22, JADE3, JADE2, JADE1, SHQ1, NOC3L, H2AB3, H2AB2, ZNF224, ZG16, BAGE3, SATB1,
PIP5K1A, PHF12, UBN1, ADPRS, AK6, BRIX1, FLAD1, HAT1, RRS1, USP3, USP7, NOM1, TCOF1, CKS1B, CRTAP, PHOX2A, PHOX2B, NR1D1, NR1D2, TIMM44, RAD9B, RAD9A, ERGIC2, CALM2, CALM3,
CALM1, LYAR, MYDGF, HOXA11, TDG, PDK1, LNPEP, DDIT3, ATP5F1C, KDM1A, PSMB9, PSMB8, PSMB7, PSMB6, PSMB5, PSMB4, PSMB3, PSMB2, PSMB1, NACC2, BEX1, COL14A1, STS, PPP3CA, PPP3CB,
SMPD1, PDSS2, PDSS1, FKBP14, FBXO11, FBXO17, BCLAF1, H2BC26, MAP1S, WNT3, WNT1, WNT6, WNT4, PCNA, NDEL1, PCSK6, PCSK5, CCNA2, CCNA1, RSRC1, CASQ1, XRCC1, XRCC4, OPTN, HES1,
ELP2, ASXL1, ZNF415, EZR, TFAP4, FOXF1, MMAA, MMAB, RNGTT, FECH, PHYH, NOTCH4, NOTCH1, NOTCH2, NOTCH3, SNRPD3, SNRPD2, SNRPD1, LGMN, EHMT1, EHMT2, AGPS, GPC1, GPC2, GPC3,
GPC4, GPC5, GPC6, NSD2, ANAPC1, ANAPC2, ANAPC5, ANAPC4, ANAPC7, PSMD14, PSMD11, PSMD10, PSMD13, PSMD12, MOB2, RFC2, PPA2, NLE1, DCN, THRB, THRA, TAF4B, INTS11, MLYCD, IFI30,
COL27A1, H1-4, H1-2, DEFA1B, SMARCC2, SMARCC1, YBX1, NCOA2, NCOA1, RIF1, ERO1A, ERF, HAND2, IPMK, PGR, UBA52, FANCI, CA5B, CA5A, HNRNPA3, HNRNPA0, HNRNPA1, CTSK, CTSL, CTSA,
CTSB, CTSD, CTSF, CTSS, CTSV, PDPR, PDP1, PDP2, UBA2, PWP2, PWP1, GNS, JARID2, IP6K2, IP6K1, KATNBL1, NR5A2, NR5A1, PDGFC, NR6A1, FXR1, NUDC, DEFA6, DEFA5, DEFA4,
DEFA3, DEFA1, PROS1, INTS12, INTS10, TXN2, AGAP2, BASP1, PPIH, PPIG, RASL11A, RBM28, COL9A2, COL9A3, COL9A1, RRM2, RRM1, TSR1, SRSF11, SRSF12, RAN, USP36, ALDH5A1, HNRNPL, ABCB8,
SNRNP200, ZNF274, MAML2, MAML3, MAML1, TEAD3, TEAD2, TEAD1, TEAD4, MAPKAPK5, MAPKAPK3, MAPKAPK2, CCDC106, XBP1, KDM2A, FOXM1, UBTF, CDCA5, MUC7, RSF1, MUC4, HDGF, ZNF593, CYP27A1, NTF4,
NCAPH2, MAD2L2, GALNS, EGR1, MLIP, PRDM9, COL1A2, WAPL, AADAT, COL6A1, WBP2, COL6A2, LRRK2, MRPL10, NFKB1, NFKB2, DDX24, TUT4, BMS1, MRI1, AUH, NFATC1, NFATC2, SRRT, ALKBH2,
ALKBH3, COL17A1, CDKN2AIP, HELQ, CLSPN, FOS, ZNF143, ZNF146, MAGOH, SOD3, NANOG, MAPK3, MAPK1, MAPK8, MAPK9, STAT5B, STAT5A, ANP32A, PRIM1, PRIM2, MUC19, MUC17, MUC16, MUC15, MUC13,
MUC12, AGXT2, DAB2, WNT7A, WNT7B, NASP, MUCL1, HCLS1, KRI1, C2CD4B, RPS26, RPS23, SNAPC3, SNAPC2, SNAPC1, SNAPC5, VHL, WDR3, HSD17B4, SLC29A2, GNL3L, RFC5, RFC4, RFC1, CBX6,
CBX5, CBX2, CBX1, ERCC5, MRPS12, MRPS11, ZFPM2, NIPBL, BCL2L1, SLAIN2, ARG2, ARPP19, HNRNPU, HNRNPM, HNRNPC, HNRNPD, SRP54, SPATA2, H4C3, H4C2, H4C1, H4C6, H4C5, H4C4, H4C12,
H4C11, H4C9, H4C8, H4C13, CTBP1, CTBP2, GTF3C1, GTF3C6, GTF3C5, GTF3C4, GARS1, ABTB1, RPS6KB2, XAB2, POLR3K, HSPG2, FOXJ2, HMGCS2, DEFB4A, EEF1D, RPL9, RPL4, RPL5, ACO2, ZNF622,
PRM1, PRM2, CAMK2D, CAMK2G, CAMK2A, CAMK2B, JAK2, PTF1A, KLF4, KLF1, RARA, RARB, MCM8, CCAR1, ZFPM1, NOP14, EDF1, SUPT16H, NUP214, NOP53, RPP40, MXI1, PDE2A, AHR, TADA2B,
NR2C2AP, GPBP1, UHRF2, KNL1, FHL2, RAD51C, RAD51B, COL21A1, TP53BP1, KLHL7, DDB2, BMAL1, PRKCSH, PSMD8, PSMD5, PSMD4, PSMD7, PSMD6, PSMD1, PSMD3, PSMD2, KDM7A, YEATS2, HDAC4, HDAC7,
CDT1, POLD4, CEBPB, MAN1A2, RARG, MALT1, COL18A1, STON2, RGS14, RGS12, UTP3, HIF3A, RNF111, XPC, B2M, PSAP, NOP2, SMAD9, SMAD5, SMAD7, SMAD1, SMAD2, F10, TCEA1, CNPY3,
RFX3, KERA, PUM3, NSUN5, ZSCAN4, SUPT20H, AKIRIN2, PRKACB, SCAF11, GTF2F1, GTF2F2, H3-5, H3-3B, H3-3A, MYF5, MYF6, MYOD1, H1-7, ATP5F1A, ACOX2, ACOX3, ACOX1, SPG11, FOXH1, STAT6,
SPTBN1, PHC1, PHC3, PHC2, H2AX, H2AZ1, NCAPG2, GLB1, PYCARD, UBE2D2, UBE2D3, UBE2D1, APOB, NUFIP1, FBXO32, ALAS2, CDCA7L, COL28A1, MRPL40, NGF, WDHD1, AURKB, ACADVL, LMNB1, HS3ST1,
NFS1, ACD, ATP5F1E, ATP5F1D, CLP1, SPATS2L, NGFR, ACAA1, COL11A1, COL11A2, FUS, SMARCE1, OMD, RORC, RORB, RORA, KPNA7, KPNA5, KPNA4, KPNA3, KPNA2, KPNA1, LIG4, LIG1, LIG3,
CSPG4, CSPG5, PSMA3, RIOX2, KARS1, ELANE, SNRPB2, FOXO1, CBLIF, PRPF8, PRPF4, AGRN, TRIM28, GNPAT, UTP11, CANX, GTF3A, MAPK14, MAPK10, MAPK11, MAPK12, USO1, MRTO4, ESCO1, AK9,
TBCA, TULP3, PSMB10, PAOX, SKP2, SKP1, TFIP11, H3C2, H3C3, H3C1, H3C7, H3C8, H3C4, H3C6, H3C12, H3C10, H3C11, PRRX1, TXNL4A, SLC7A5, IPO4, NRBP1, CMPK1, RAD21, ALDH6A1,
NR2E1, NR2E3, PAFAH1B2, NOP56, ETS2, ETS1, JUN, REV1, NPAS2, SNRNP40, PURB, PURA, UBB, UBC, MED31, H2AC25, FGF18, TMX1, COL22A1, H3-4, COL5A2, COL5A3, COL5A1, DUT, ASAH1,
TFDP2, TFDP1, MIS18A, ZBED1, HARS2, PTBP1, RFC3, ANKRD1, PDGFA, PDGFB, LONP1, PDGFD, GATAD2B, CHAF1A, CHAF1B, TK2, IPPK, PTPN2, PTPN6, PSMA2, PSMA1, PSMA7, PSMA4, PSMA5, FOXO3,
FOXO4, CCNC, CCNO, CDC25C, CDC25B, CDC25A, A1CF, ACAN, POT1, PIAS1, PIF1, SMG6, GRWD1, HMGB2, HMGB1, KIF18B, EIF3A, BARD1, DBF4B, DNAJB9, SGSH, SAE1, POLR1F, HOMEZ, COL12A1,
RBM8A, CASK, TTF2, TTF1, POU5F1, MRGBP, CPT2, CDC27, CDC26, CDC20, LIN54, LIN52, PPP1R12A, PPP1R12B
